HIF-2-alpha transcription factor network
Mus musculus, NCI-Nature Pathway Interaction Database, Enrichment Map gene sets

Note: members projected from human orthologs

Genes (32):
- Flt1 (FMS-like tyrosine kinase 1)
- Sirt1 (sirtuin 1)
- Eif3e (eukaryotic translation initiation factor 3, subunit E)
- Adora2a (adenosine A2a receptor)
- Egln2 (egl-9 family hypoxia-inducible factor 2)
- Arnt (aryl hydrocarbon receptor nuclear translocator)
- Pou5f1 (POU domain, class 5, transcription factor 1)
- Hif1an (hypoxia-inducible factor 1, alpha subunit inhibitor)
- Vhl (von Hippel-Lindau tumor suppressor)
- Epo (erythropoietin)
- Serpine1 (serine (or cysteine) peptidase inhibitor, clade E, member 1)
- Ep300 (E1A binding protein p300)
- Efna1 (ephrin A1)
- Eloc (elongin C)
- Crebbp (CREB binding protein)
- Ets1 (Ets proto-oncogene 1, transcription factor)
- Epas1 (endothelial PAS domain protein 1)
- Egln3 (egl-9 family hypoxia-inducible factor 3)
- Mmp14 (matrix metallopeptidase 14 (membrane-inserted))
- Abcg2 (ATP binding cassette subfamily G member 2 (Junior blood group))
- Fxn (frataxin)
- Pgk1 (phosphoglycerate kinase 1)
- Bhlhe40 (basic helix-loop-helix family, member e40)
- Kdr (kinase insert domain protein receptor)
- Cited2 (Cbp/p300-interacting transactivator, with Glu/Asp-rich carboxy-terminal domain, 2)
- Sp1 (trans-acting transcription factor 1)
- Slc2a1 (solute carrier family 2 (facilitated glucose transporter), member 1)
- Twist1 (twist basic helix-loop-helix transcription factor 1)
- Apex1 (apurinic/apyrimidinic endonuclease 1)
- Vegfa (vascular endothelial growth factor A)
- Slc11a2 (solute carrier family 11 (proton-coupled divalent metal ion transporters), member 2)
- Elk1 (ETS transcription factor ELK1)
